Organism: Homo sapiens
Source: Alliance of Genome Resources disease annotations
Evidence codes: IEA electronic annotation

Associated genes (1):
- FOXO3 (forkhead box O3): implicated via orthology, IEA based on Foxo3 (Mmu)

Disease: dermoid cyst of ovary
A dermoid cyst that is located in the ovary.
Identifier: DOID:5117
Synonyms: dermoid cyst; ovarian dermoid cyst; ovarian teratoma
Parent terms: is a ovarian benign neoplasm; is a dermoid cyst
